Relations of Homo sapiens DLX1 in MSigDB transcription factor motif sets, through Pathway Commons

DLX1 has its expression controlled by ATP12A; CDX2; CEBPA; CEBPB; CEBPG; EBF2; ESRRA; FOXF2; FOXM1; FOXO1; FOXO4; HLF; HNF1A; HOXA4; IRF1; IRF2; IRF7; ITGAL; JUN; KAT2B; LEF1; MAX; MAZ; MSX1; MYB.
DLX1 has its expression controlled by MYC; MYCN; MYOG; NF1; NFE2; NKX2-1; NR3C1; PAX4; PAX5; PBX1; PITX2; POU1F1; POU2F1; POU3F2; POU6F1; PRRX2; REPIN1; RREB1; RXRB; SOX5; SOX9; SREBF1; STAT1; TCF4; TFAP4.
DLX1 has its expression controlled by VSX1; YY1; ZHX2.